GO term: positive regulation of hydrogen peroxide biosynthetic process
Species: Arabidopsis thaliana
Database: Gene Ontology annotations
Description: Any process that increases the rate, frequency or extent of hydrogen peroxide biosynthesis. The chemical reactions and pathways resulting in the formation of hydrogen peroxide (H2O2), a potentially harmful byproduct of aerobic cellular respiration which can cause damage to DNA.
Identifier: GO:0010729
Synonyms: positive regulation of hydrogen peroxide biosynthesis
Parent terms: is a regulation of hydrogen peroxide biosynthetic process; is a positive regulation of reactive oxygen species biosynthetic process
Regulates: positively regulates hydrogen peroxide biosynthetic process
Aspect: biological process
Evidence codes: IMP mutant phenotype

Genes annotated directly (3):
- AIRP1 (RING/U-box superfamily protein): acts upstream of or within, IMP PMID:20884812 | involved in, IMP PMID:20884812
- AT4G20860 (FAD-binding Berberine family protein): acts upstream of or within, IMP PMID:29930298
- RPH1 (resistance to phytophthora 1): acts upstream of or within, IMP PMID:19170932
